Organism: Saccharomyces cerevisiae S288C
Source: Alliance of Genome Resources disease annotations
Evidence codes: IEA electronic annotation

Associated genes (1):
- PUP1 (proteasome core particle subunit beta 2): implicated via orthology, IEA based on PSMB10 (Hsa)

Disease: immunodeficiency 121
A severe combined immunodeficiency that is characterized by T-, B-, NK+/- severe combined immunodeficiency associated with failure to thrive, erythrodermia, diarrhea, and alopecia and that has material basis in heterozygous mutation in the PSMB10 gene on chromosome 16q22.
Identifier: DOID:0061087
Synonyms: IMD121; immunodeficiency 121 with autoinflammation
Parent terms: is a autosomal dominant disease; is a severe combined immunodeficiency
